ESTRADIOL 3-BENZOATE
Homo sapiens, Harmonizome dataset DGIdb Drug Targets 2026

Link: https://dgidb.org/results?searchType=drug&searchTerms=ESTRADIOL 3-BENZOATE
Set type: drug
Association: protein-drug associations by data aggregation and curation
Measurement: association by data aggregation

Genes (8):
CAMK4, GAL, NPY, SST, SLC2A4, PRL, BDNF, AR
